Organism: Caenorhabditis elegans
Source: WormEnrichr library RNAi Phenotypes WormBase 2018
Set type: genes associated with a phenotype

Genes (21):
ben-1, cyb-3, dlg-1, egg-1, fln-1, itr-1, let-23, let-413, lev-11, nhr-6, par-3, pat-10, plc-3, rho-1, rme-2, rnr-2, tbb-1, tbb-2, ten-1, tln-1, vha-8

Set: ovulation variant WBPhenotype:0000666
